decreased brown adipose tissue mass
Rattus norvegicus, Rat Genome Database, Mammalian Phenotype annotations

decreased physical bulk or volume of brown adipose tissue

Identifier: MP:0014169
Synonyms: decreased BAT mass; reduced brown adipose tissue mass
Parent terms: is a abnormal brown adipose tissue mass

Genes whose perturbation gives this phenotype (2):
- Pmch (pro-melanin-concentrating hormone): PMID:23555928
- Camk2n1 (calcium/calmodulin-dependent protein kinase II inhibitor 1): PMID:31327268
